# chr4 159128802 159128891

Organism: Homo sapiens
Source: miEAA, miRBase Cluster precursor

microRNAs (2):
hsa-mir-3688-1, hsa-mir-3688-2
